# regulation of histone H3-K4 methylation

Organism: Homo sapiens
Source: Harmonizome dataset GO Biological Process Annotations 2023
Set type: biological process
Association: gene-biological process associations from curated gene annotations
Measurement: association by literature curation

Any process that modulates the frequency, rate or extent of the covalent addition of a methyl group to the lysine at position 4 of histone H3. (Gene Ontology, GO_0051569)

Genes (15):
- CTNNB1 (catenin beta 1)
- SMAD4 (SMAD family member 4)
- KANSL2 (KAT8 regulatory NSL complex subunit 2)
- HCFC1 (host cell factor C1)
- KANSL1 (KAT8 regulatory NSL complex subunit 1)
- KDM1A (lysine demethylase 1A)
- WDR5 (WD repeat domain 5)
- PHF20 (PHD finger protein 20)
- OGT (O-linked N-acetylglucosamine (GlcNAc) transferase)
- KAT8 (lysine acetyltransferase 8)
- AUTS2 (activator of transcription and developmental regulator AUTS2)
- KANSL3 (KAT8 regulatory NSL complex subunit 3)
- CTR9 (CTR9 component of Paf1/RNA polymerase II complex)
- MCRS1 (microspherule protein 1)
- BRCA1 (BRCA1 DNA repair associated)

Link: http://amigo.geneontology.org/amigo/term/GO_0051569
